Organism: Rattus norvegicus
Source: miEAA, miRWalk GO mature

microRNAs (3):
- rno-miR-1-3p
- rno-miR-15b-5p
- rno-miR-16-5p

microRNA set: GO0002320 lymphoid progenitor cell differentiation
